Gene list: GOBP_POSITIVE_REGULATION_OF_CELL_SUBSTRATE_ADHESION
Species: Mus musculus
Database: MSigDB 2026.2.Mm, GO biological process
Description: positive regulation of cell-substrate adhesion
Exact source: GO:0010811

Members (151):
Abi3bp, Abl1, Agr2, Alox15, Ankrd28, Apoa1, Arl2, Arpc2, Braf, C1qbp, Calr, Carmil1, Cass4, Ccdc80, Ccl21a, Ccl21b, Ccl25, Ccl28, Ccn1, Cd36, Cd3e, Cdc42, Cdh13, Cdk6, Cfl1,
Cib1, Col16a1, Col26a1, Col8a1, Cripto, Crk, Crkl, Csf1, Cspg5, Cttn, Cul5, Dab2, Dag1, Dbn1, Dicer1, Disc1, Dmd, Dmp1, Dnm2, Dock1, Dock5, Ecm2, Edil3, Efemp2, Egfl6,
Egflam, Emid1, Emilin1, Emp2, Enpp2, Epb41l5, Epha1, Fbln1, Fbln2, Fermt1, Fermt2, Flna, Fmn1, Fn1, Foxf1, Fut1, Gfus, Gsk3a, Gsk3b, Hacd1, Has2, Hpse, Hrg, Hsd17b12, Ilk,
Iqgap1, Itga3, Itga5, Itga6, Itgb1, Itgb1bp1, Itgb3, Jak2, Jup, Kdr, L1cam, Lims1, Map4k4, Mdk, Myadm, Myh9, Myoc, Ndnf, Nedd9, Net1, Nid1, Ninj1, Npnt, Npy, Nrp1,
Olfm4, P4hb, Pcsk5, Pdgfb, Plekha2, Plpp3, Poldip2, Ppm1f, Prex1, Prkce, Prkcz, Ptk2b, Ptn, Ptpn11, Ptprj, Pxn, Rab40c, Rac1, Rac3, Rell2, Rin2, Rnf7, Rock1, Rras, Rreb1,
Rsu1, S100a10, Sdc4, Sec1, Skap1, Smad3, Smoc1, Smoc2, Spock2, Spp1, Stk4, Tek, Tesk1, Thbs1, Thy1, Trem1, Triobp, Tsc1, Unc13d, Utrn, Vegfa, Vegfc, Vit, Vtn, Vwc2,
Wnt4
